Gene list: hsa-miR-517a
Species: Homo sapiens
Database: Harmonizome dataset TargetScan Predicted Nonconserved microRNA Targets
Link: http://www.targetscan.org/cgi-bin/targetscan/vert_70/targetscan.cgi?mirg=hsa-miR-517a
Set type: microRNA
Association: target gene-microRNA associations predicted using nonconserved miRNA seed sequences
Measurement: association by computational motif search

Genes (44):
- AREG (amphiregulin)
- MYH4 (myosin heavy chain 4)
- NUP42 (nucleoporin 42)
- CLIC4 (CLIC family member 4)
- HPGDS (hematopoietic prostaglandin D synthase)
- LDLR (low density lipoprotein receptor)
- OLFM3 (olfactomedin 3)
- TARS3 (threonyl-tRNA synthetase 3)
- FFAR2 (free fatty acid receptor 2)
- SLC46A2 (solute carrier family 46 member 2)
- ALCAM (activated leukocyte cell adhesion molecule)
- PRTG (protogenin)
- NPHS2 (NPHS2 stomatin family member, podocin)
- SNX18 (sorting nexin 18)
- TRPA1 (transient receptor potential cation channel subfamily A member 1)
- ADAM9 (ADAM metallopeptidase domain 9)
- NR1D2 (nuclear receptor subfamily 1 group D member 2)
- ALPK3 (alpha kinase 3)
- CACNG4 (calcium voltage-gated channel auxiliary subunit gamma 4)
- ANKRD29 (ankyrin repeat domain 29)
- SEMA5B (semaphorin 5B)
- ERICH3 (glutamate rich 3)
- RPRD1B (regulation of nuclear pre-mRNA domain containing 1B)
- C5orf63 (chromosome 5 open reading frame 63)
- VSIR (V-set immunoregulatory receptor)
- NUGGC (nuclear GTPase, germinal center associated)
- PTGES (prostaglandin E synthase)
- SDR16C5 (short chain dehydrogenase/reductase family 16C member 5)
- WDR45B (WD repeat domain 45B)
- DGKH (diacylglycerol kinase eta)
- SH3TC2 (SH3 domain and tetratricopeptide repeats 2)
- ENPP6 (ectonucleotide pyrophosphatase/phosphodiesterase 6)
- CCDC89 (coiled-coil domain containing 89)
- HFE (homeostatic iron regulator)
- DENND1B (DENN domain containing 1B)
- ST3GAL1 (ST3 beta-galactoside alpha-2,3-sialyltransferase 1)
- DYM (dymeclin)
- TOMM5 (translocase of outer mitochondrial membrane 5)
- ARHGAP42 (Rho GTPase activating protein 42)
- KCTD14 (potassium channel tetramerization domain containing 14)
- NDUFC2-KCTD14 (NDUFC2-KCTD14 readthrough)
- ABI3BP (ABI family member 3 binding protein)
- CDKN1C (cyclin dependent kinase inhibitor 1C)
- GK5 (glycerol kinase 5)
